# cullin-RING ubiquitin ligase complex (GO:0031461)

Organism: Mus musculus
Source: miEAA, GO Annotations indirect mature

microRNAs (2):
- mmu-miR-149-5p
- mmu-miR-362-5p
